Organism: Homo sapiens
Source: miEAA, miRTarBase mature

microRNAs (12):
- hsa-miR-329-3p
- hsa-miR-362-3p
- hsa-miR-3941
- hsa-miR-4639-5p
- hsa-miR-4643
- hsa-miR-5690
- hsa-miR-603
- hsa-miR-627-3p
- hsa-miR-6715b-3p
- hsa-miR-676-5p
- hsa-miR-7151-5p
- hsa-miR-8485

microRNA set: GPX6
